hypolipoproteinemia
Xenopus tropicalis, Alliance of Genome Resources disease annotations

A lipid metabolism disorder that is characterized by unusually low levels of fats in the blood.

Identifier: DOID:1387
Synonyms: hypolipoproteinaemia; hypolipoproteinemias; hypoprebetalipoproteinemia
Parent terms: is a lipid metabolism disorder; is a Dyslipidemias
Child terms with annotated genes: abetalipoproteinemia (1); hypobetalipoproteinemia (7); Norum disease (1); Hypoalphalipoproteinemias (4)
Evidence codes: IEA electronic annotation

Associated genes (5):
- apoa1 (apolipoprotein A-I): implicated via orthology, IEA based on APOA1 (Hsa)
- abca1 (ATP binding cassette subfamily A member 1): implicated via orthology, IEA based on ABCA1 (Hsa)
- LOC105946938 (interleukin-1 beta-like): marker via orthology, IEA based on IL1B (Hsa)
- XB5857568 (provisional ortholog of apolipoprotein A1): implicated via orthology, IEA based on APOA1 (Hsa)
- il1b (interleukin 1 beta): marker via orthology, IEA based on IL1B (Hsa)

Further genes annotated to more specific terms (8):
angptl3, apob, lcat, mttp, pcsk9, pitpna, sar1a, sar1b
